Organism: Homo sapiens
Source: miEAA, NPInter mature

microRNAs (6):
- hsa-miR-217-5p
- hsa-miR-25-3p
- hsa-miR-367-3p
- hsa-miR-489-3p
- hsa-miR-92a-1-5p
- hsa-miR-92b-3p

microRNA set: NOVA2
